# phospholipid metabolic process

Organism: Mus musculus
Source: Gene Ontology annotations
Aspect: biological process
Evidence codes: IBA biological aspect of ancestor; IDA direct assay; IEA electronic annotation; IGI genetic interaction; IMP mutant phenotype; ISO sequence orthology; ISS sequence or structural similarity

The chemical reactions and pathways involving phospholipids, any lipid containing phosphoric acid as a mono- or diester.

Genes annotated directly (30):
- Agpat4 (1-acylglycerol-3-phosphate O-acyltransferase 4): involved in, IDA PMID:26417903; IMP PMID:26417903
- Alox8 (arachidonate 8-lipoxygenase): involved in, IDA PMID:27435673; IEA; ISO
- Apoa1 (apolipoprotein A-I): acts upstream of or within, IMP PMID:9795222
- Aspg (asparaginase): involved in, ISO
- Bloc1s6 (biogenesis of lysosomal organelles complex-1, subunit 6, pallidin): acts upstream of or within, IMP PMID:28701731 | involved in, IMP PMID:28701731
- Cln8 (CLN8 transmembrane ER and ERGIC protein): acts upstream of or within, IMP (occurs in hepatocyte; occurs in liver) PMID:9245501 | involved in, ISS; IBA; IEA; ISO
- Cyp2w1 (cytochrome P450, family 2, subfamily w, polypeptide 1): involved in, ISS; IEA; ISO
- Enpp2 (ectonucleotide pyrophosphatase/phosphodiesterase 2): acts upstream of or within, IDA PMID:25596343
- Fabp1 (fatty acid binding protein 1, liver): acts upstream of or within, IMP (occurs in liver) PMID:14516204; IMP (occurs in bile) PMID:16123197; IGI with Scp2 (occurs in liver) PMID:27940000; IGI with Scp2 (occurs in liver) PMID:29307784; 1 more
- Gata6 (GATA binding protein 6): acts upstream of or within, IGI with Nkx2-1 (occurs in pulmonary alveolar epithelial cell; occurs in lung) PMID:17164424
- Gde1 (glycerophosphodiester phosphodiesterase 1): acts upstream of or within, IDA PMID:25596343 | involved in, IBA
- Gdpd1 (glycerophosphodiester phosphodiesterase domain containing 1): acts upstream of or within, IDA PMID:25596343
- Gdpd3 (glycerophosphodiester phosphodiesterase domain containing 3): involved in, IDA PMID:25528375
- Lpcat4 (lysophosphatidylcholine acyltransferase 4): acts upstream of or within, ISO PMID:18458083 | involved in, IEA
- Lyst (lysosomal trafficking regulator): acts upstream of or within, IMP (occurs in lung) PMID:580786
- Napepld (N-acyl phosphatidylethanolamine phospholipase D): involved in, ISO
- Nkx2-1 (NK2 homeobox 1): acts upstream of or within, IGI with Gata6 (occurs in pulmonary alveolar epithelial cell; occurs in lung) PMID:17164424
- Pcsk9 (proprotein convertase subtilisin/kexin type 9): acts upstream of or within, IDA PMID:17242417
- Pla2g10 (phospholipase A2, group X): acts upstream of or within, IMP (occurs in spermatozoon; has output docosahexaenoic acid) PMID:26828067; IMP (occurs in spermatozoon; has output docosapentaenoic acid) PMID:26828067 | involved in, IEA
- Pla2g2f (phospholipase A2, group IIF): acts upstream of or within, IDA PMID:16931517 | involved in, IEA
- Pla2g3 (phospholipase A2, group III): acts upstream of or within, IDA (occurs in colon; has output docosahexaenoic acid) PMID:28947740 | involved in, IEA
- Pla2g5 (phospholipase A2, group V): involved in, IDA PMID:11830583; IEA
- Plaat3 (phospholipase A and acyltransferase 3): involved in, IMP PMID:37919452; IEA; ISO
- Plb1 (phospholipase B1): involved in, IBA; ISO; IEA
- Plpp1 (phospholipid phosphatase 1): involved in, IDA PMID:10359651; IDA PMID:15461590; IEA; IBA; 1 more
- Plpp2 (phospholipid phosphatase 2): involved in, IEA; ISS; IBA; ISO
- Plpp3 (phospholipid phosphatase 3): acts upstream of or within, IMP PMID:12925589 | involved in, IEA; ISS; IBA; ISO
- Pnliprp2 (pancreatic lipase-related protein 2): involved in, ISS; ISO
- Scp2 (sterol carrier protein 2, liver): acts upstream of or within, IMP (occurs in liver) PMID:26116377; IMP (occurs in bile) PMID:26541319; IGI with Fabp1 (occurs in liver) PMID:27940000; IGI with Fabp1 (occurs in liver) PMID:29307784
- Snca (synuclein, alpha): acts upstream of or within, IMP (occurs in brain) PMID:15938614; IMP PMID:16260631; IMP (occurs in brain) PMID:16734431

Genes annotated directly: involved in, IEA; ISO (4):
Angptl3, Pla2g1b, Lcat, Acp6

Genes annotated directly: involved in, IEA; IBA (7):
- Plppr4 (phospholipid phosphatase related 4)
- Plppr1 (phospholipid phosphatase related 1)
- Plpp4 (phospholipid phosphatase 4)
- Plpp5 (phospholipid phosphatase 5)
- Plppr2 (phospholipid phosphatase related 2)
- Plppr5 (phospholipid phosphatase related 5)
- Plppr3 (phospholipid phosphatase related 3)

Genes annotated directly: involved in, IEA (15):
- Mboat7 (membrane bound O-acyltransferase domain containing 7)
- Pla2g12b (phospholipase A2, group XIIB)
- Mboat2 (membrane bound O-acyltransferase domain containing 2)
- Tafazzin (tafazzin, phospholipid-lysophospholipid transacylase)
- Lpcat2 (lysophosphatidylcholine acyltransferase 2)
- Proca1 (protein interacting with cyclin A1)
- Lpcat2b (lysophosphatidylcholine acyltransferase 2B)
- Pla2g2e (phospholipase A2, group IIE)
- Pla2g2d (phospholipase A2, group IID)
- Lpcat3 (lysophosphatidylcholine acyltransferase 3)
- Oc90 (otoconin 90)
- Mboat1 (membrane bound O-acyltransferase domain containing 1)
- Lpcat1 (lysophosphatidylcholine acyltransferase 1)
- Pla2g2c (phospholipase A2, group IIC)
- Pla2g12a (phospholipase A2, group XIIA)

Shown not to apply (1):
- Tnxb (tenascin XB): acts upstream of or within, IMP PMID:15340236

Further genes annotated to more specific terms (295):
Abca2, Abca3, Abca8a, Abca8b, Abhd12, Abhd12b, Abhd16a, Abhd16b, Abhd3, Abhd4, Abhd5, Abhd6, Abhd8, Acat2, Acsl5, Acsl6, Agap2, Agpat1, Agpat2, Agpat3, Agpat5, Ajuba, Alox15, Apoa2, Apoa4,
Arv1, Asah1, Atg14, Atm, Becn1, Bpnt1, Bpnt2, Cdipt, Cds1, Cds2, Cept1, Cers1, Cers4, Cers5, Cert1, Chka, Chkb, Chpt1, Cln3, Crls1, Cwh43, Dbi, Ddhd1, Degs1, Degs1l,
Dgka, Dgkb, Dgkd, Dgke, Dgkg, Dgkh, Dgki, Dgkk, Dgkq, Dgkz, Dhdds, Dhrs7b, Dhrsx, Dolk, Dpm1, Dpm2, Dpm3, Efr3b, Enpp7, Etnk1, Etnk2, Etnppl, Fabp5, Far1, Fdft1,
Fdps, Fgf7, Fig4, Fitm1, Flvcr1, Galr2, Gdpd2, Ggps1, Gm6993, Gnpat, Gpaa1, Gpam, Gpat2, Gpat3, Gpat4, Gpcpd1, Gusb, Hadha, Hdhd5, Hexb, Hmgcr, Hmgcs1, Hycc1, Hycc2, Idi1,
Idi2, Impa1, Impa2, Inpp1, Inpp4a, Inpp4b, Inpp5a, Inpp5b, Inpp5d, Inpp5e, Inpp5f, Inpp5j, Inpp5k, Inppl1, Ip6k1, Ip6k2, Ip6k3, Ipmk, Isyna1, Itpka, Itpkb, Itpkc, Kat5, Kdsr, Lclat1,
Lipc, Liph, Lipi, Lpgat1, Lpin1, Lrat, Mecp2, Mppe1, Mtm1, Mtmr1, Mtmr2, Mtmr3, Mtmr4, Mtmr6, Mtmr7, Mtmr9, Mvd, Mvk, Naaa, Nr1h2, Nr1h3, Nus1, Ocrl, Osbp, Pcyt1a,
Pcyt1b, Pcyt2, Pemt, Pgap1, Pgap2, Pgap3, Pgap4, Pgp, Pgs1, Pi4k2a, Pi4k2b, Pi4ka, Pi4kb, Piga, Pigb, Pigc, Pigf, Pigg, Pigh, Pigk, Pigl, Pigm, Pign, Pigo, Pigp,
Pigq, Pigs, Pigt, Pigu, Pigv, Pigw, Pigx, Pigyl, Pigz, Pik3c2a, Pik3c2b, Pik3c2g, Pik3c3, Pik3ca, Pik3cb, Pik3cd, Pik3cg, Pik3r1, Pik3r4, Pik3r5, Pikfyve, Pip4k2a, Pip4k2b, Pip4k2c, Pip4p1,
Pip4p2, Pip5k1a, Pip5k1b, Pip5k1c, Pip5kl1, Pisd, Pitpnc1, Pitpnm1, Pitpnm2, Pla2g15, Pla2g4a, Pla2g4b, Pla2g4c, Pla2g4d, Pla2g4e, Pla2g4f, Pla2g6, Pla2g7, Plaat1, Plaat5, Plcb1, Plcb2, Plcb3, Plcd1, Plcd4,
Plce1, Plcg1, Plcg2, Plch1, Plch2, Plcl1, Plcl2, Pld1, Pld2, Pld6, Plpp6, Plscr1, Pmvk, Pnpla3, Pnpla6, Pnpla7, Pnpla8, Pon1, Ppard, Prdx6, Prdx6b, Prkaa1, Prkaa2, Psap, Ptdss1,
Ptdss2, Pten, Ptpmt1, Ptprq, Pyurf, Sacm1l, Samd8, Selenoi, Serac1, Serinc1, Serinc2, Serinc5, Sgms1, Sgms2, Sgpp1, Sh3glb1, Sh3yl1, Slc30a5, Smg1, Smpd1, Smpd2, Smpd3, Smpd4, Smpd5, Smpdl3b,
Spata18, Sphk2, Sptlc1, Sptlc2, Sptssa, Srd5a3, Stard7, Synj1, Synj2, Tamm41, Tmem150a, Tmem38b, Tnfaip8l3, Ttc7, Ttc7b, Ube3c, Uvrag, Vac14, Vapa, Zranb1

Identifier: GO:0006644
Synonyms: phospholipid metabolism
Parent terms: is a lipid metabolic process; is a organophosphate metabolic process
Child terms with annotated genes: glycerophospholipid metabolic process (267); sphinganine-1-phosphate metabolic process (2); sphingomyelin metabolic process (29); phospholipid biosynthetic process (208); phospholipid catabolic process (51); geranyl diphosphate metabolic process (3); geranylgeranyl diphosphate metabolic process (10); farnesyl diphosphate metabolic process (4); isopentenyl diphosphate metabolic process (8); dimethylallyl diphosphate metabolic process (4)
